Organism: Homo sapiens
Source: Gene Ontology annotations
Aspect: cellular component
Evidence codes: IBA biological aspect of ancestor; IDA direct assay

Genes annotated directly (10):
- POP1: part of, IDA PMID:16723659; IDA PMID:30454648
- POP4: part of, IDA PMID:16723659; IDA PMID:30454648
- POP5: part of, IDA PMID:16723659; IDA PMID:30454648; IBA
- POP7: part of, IDA PMID:16723659; IDA PMID:30454648
- RPP14: part of, IDA PMID:16723659; IDA PMID:30454648; IBA
- RPP21: part of, IDA PMID:16723659; IDA PMID:30454648
- RPP25: part of, IDA PMID:16723659; IDA PMID:30454648
- RPP30: part of, IDA PMID:16723659; IDA PMID:30454648
- RPP38: part of, IDA PMID:30454648; IBA
- RPP40: part of, IDA PMID:30454648; IBA

GO term: multimeric ribonuclease P complex
A ribonuclease P complex that generally contains a single RNA molecule and several protein molecules. Examples of this complex are found in Archaeal species.
Identifier: GO:0030681
Synonyms: multimeric RNase P complex
Parent terms: is a ribonuclease P complex
Child terms with annotated genes: nucleolar ribonuclease P complex (10)
